# repair of mitotic kinetochore microtubule attachment defect

Organism: Rattus norvegicus
Source: Gene Ontology annotations
Aspect: biological process
Evidence codes: IEA electronic annotation; ISO sequence orthology; ISS sequence or structural similarity

The mitotic cell cycle process where kinetochore microtubule attachment defects are corrected.

Genes annotated directly (2):
- Aurkb (aurora kinase B): involved in, ISS; IEA; ISO
- Ttk (Ttk protein kinase): involved in, ISO

Identifier: GO:0140273
Synonyms: correction of mitotic kinetochore microtubule attachment defects; repair of mitotic kinetochore microtubule attachment defects
Parent terms: is a repair of kinetochore microtubule attachment defect; is a mitotic cell cycle process; part of mitotic metaphase chromosome alignment
